Gene list: multi-tissue structure
Species: Danio rerio
Database: FishEnrichr library Anatomy GeneRIF
Set type: genes linked to the term through PubMed papers that mention both

Genes (425):
slc6a5 nup62l med10 lum znf574 cdc42 chsy1 otx1 gata2a trpv4 lnx2b slc6a3 irf6 kif11 mef2ca fgf16 ehd3 f3b urp1 s100b aldh8a1 tnksa aldh1a3 dld LOC101885606
cd36 neurod1 cftr LOC100331704 krit1 fgf20a 799086 nocta crb1 wnt2 gata2b wnt2bb ptk2ab myd88 hsf1 haus3 mib1 fbl nr4a2b col4a5 nppa add3a etsrp foxg1a cart1
alcama cyp19a1b tp53 aqp8a.1 ntf3 nppb fgf19 bsx slc2a2 mif nrarpb lhx2b canx fabp2 tmie gata1a pomca ahi1 ntn1b ptprfa and2 ghrl grhl3 fbln1 foxa2
b3glcta fxyd3 stm ntrk2b tnksb dlx5a ptgs2a valopa opn1sw2 gja1b wnt4 sae1 mmp2 egfl7 sox4a spns2 fgfrl1a mir133b tp63 hcrt npas4l zic1 ghsra crabp2a gnat2
dre-mir-137-2 nr5a1a meox1 elovl4b gpia atp2b1a nectin1a kcnh6a foxc1a p2rx4a smarca4a her1 fdx1b phox2bb dtnba cdx1b nos2b cyp11a1.1 elmo1 svep1 zeb2a igf1 lmx1bb pou3f2b slit2
smad3a foxj1a mul2 and1 erbb2 adcyap1b gap43 usp40 wnt8a foxa3 spra ptges atg5 spred2b arnt2 gcm2 frzb tcf7 cyp1a tmc2a eaf1 prkn irx1b fgf4 kcnn1b
ppp1r14aa gna13b rbp4 rab8a pcdh1g18 bhlha15 tsc2 mmp9 cyp21a2 ntn1a fgfrl1b rxfp1 leg1.1 rac3b nrarpa kirrel2 elovl4a crmp1 her4.2 apol1 osr1 edar eve1 celsr3 lef1
cyp26b1 crhb cyp11a1.2 bnip3lb pax6b fbn3 hand2 sox21a dlx6a noctb zeb2b sost vgll4l gpr151 wnt11 pax3b 100885853 otx2a dre-mir-143-1 eda hnf4a nkx1-2b gsdf ehd1b sox7
tet3 stmn2b sgca ripply1 nr2f1a met ponzr1 vps18 rnf207b myt1lb zic4 irf8 st3gal7 enpp2 gdf6a pax1b kiss1ra gjd2b ren guca1c col14a1a klf8 col4a6 scinla elnb
mycbp2 shbg rnf213a vgll4b myb hey2 klf7a rock2a nphp4 rfng vgll4a heg1 spry1 ntn4 fgf24 chuk fez1 ntrk3a wwtr1 srgap2 sfrp5 myo5b sim1a adrb2a ndnl2
npr2 l1camb nr0b1 smtlb myo1ea hoxb1a mlh1 ninl otol1a med12 grid2 brca2 vipr2 sema3d ndrg4 park7 six3a med24 tmem234 vhl cc2d2a csrp1a nkx1-2a fzd3a nr2e1
clrn1 lgr4 traf2a mafba crabp2b col12a1a tmc1 s1pr2 id4 wt1b sulf1 gpib lama5 tbx5a galr2b cxcl12a prom1b tph2 itga8 mvp shox2 urp2 cntn1a gsx1 nkx2-5
tac1 cdh5 kcnk10a smad3b prox1a asic4b draxina sp7 pcdh17 cdh6 sall4 tcf7l2 ephb4a hmcn2 gnrh3 ucn1 vsx2 fdx1 foxe3 cnr1 nectin1b cdon jupa nxph1 six6b
bhlhe22 cdkl1 bcl6aa rpz sox4b ptch1 cdx4 pak2a sema4d calb2b nr5a2 braf dmd ntn2 mef2cb emx2 anos1b asic4a cd2ap foxi1 unc119a1 kera dchs1b gata4 cntn2
ptf1a lgr6 lnx2a crip2 dzank1 elocb get1 otx2b fgf10b cnga2a vgll2a rnf152 atp1b3a pdzrn3a gdnfa wnt1 iqgap2 dre-mir-137-1 mecom lhx5 tnfa znf703 noto anos1a prdm1a
epas1b tfap2a foxo3b scarb2a greb1 foxc1b ascl1a paf1 ntrk1 arhgap18 asic2 dmrta2 cart4 inaa fat1a dbx1b foxp2 obscna irx7 hdac1 fli1rs klf6a metap2b sox9b robo3
avp cdkn1a dyrk1b tmem67 mycn emx3 edn1 sec61a1a nrp2b flt4 klf2a dzip1l pikfyve pvalb7 lhx9 prune2 ddc nr2e3 satb2 ar vangl2 gli2a etv5b parp3 tet2
